GO term: cytoskeletal motor activity
Species: Escherichia coli K-12
Database: Gene Ontology annotations
Description: Generation of force resulting in movement, for example along a microfilament or microtubule, or in torque resulting in membrane scission or rotation of a flagellum. The energy required is obtained either from the hydrolysis of a nucleoside triphosphate or by an electrochemical proton gradient (proton-motive force).
Identifier: GO:0003774
Parent terms: is a molecular_function
Aspect: molecular function
Evidence codes: IEA electronic annotation

Genes annotated directly: enables, IEA (8):
- flgH (flagellar L-ring protein)
- fliE (flagellar protein FliE)
- fliF (flagellar basal-body MS-ring and collar protein)
- fliG (flagellar motor switch protein FliG)
- fliH (flagellar biosynthesis protein FliH)
- fliJ (flagellar biosynthesis protein FliJ)
- fliM (flagellar motor switch protein FliM)
- fliN (flagellar motor switch protein FliN)
